Organism: Rattus norvegicus
Source: Gene Ontology annotations
Aspect: biological process
Evidence codes: IBA biological aspect of ancestor; IEA electronic annotation

Genes annotated directly (2):
- Parg (poly (ADP-ribose) glycohydrolase): involved in, IBA
- Tgds (TDP-glucose 4,6-dehydratase): involved in, IEA

Further genes annotated to more specific terms (38):
B4galnt2, Cmah, Cmas, Csgalnact1, Entpd5, Extl2, Fcsk, Fpgt, Fuom, Fut8, Galt, Gfpt1, Gfpt2, Gfus, Gmds, Gmppa, Gne, Gnpda1, Gnpda2, Gnpnat1, Gnpnat1-ps1, Guk1, Hk1, Mpi, Nagk,
Nanp, Nans, Pgm3, Pmm1, Pmm2, Slc35c1, Uap1, Uap1l2, Ugdh, Uggt1, Uggt2, Ugp2, Uxs1

GO term: nucleotide-sugar metabolic process
The cellular chemical reactions and pathways involving nucleotide-sugars, any nucleotide-carbohydrate in which the distal phosphoric residue of a nucleoside 5'-diphosphate is in glycosidic linkage with a monosaccharide or monosaccharide derivative.
Identifier: GO:0009225
Synonyms: nucleotide-sugar metabolism
Parent terms: is a nucleoside phosphate metabolic process; is a carbohydrate derivative metabolic process
Child terms with annotated genes: UDP-alpha-D-glucose metabolic process (5); UDP-N-acetylglucosamine metabolic process (12); nucleotide-sugar biosynthetic process (27); UDP-N-acetylgalactosamine metabolic process (3); GDP-mannose metabolic process (9); UDP-D-xylose metabolic process (1); GDP-L-fucose metabolic process (7); CMP-N-acetylneuraminate metabolic process (5); UDP-glucuronate metabolic process (2)
